Organism: Danio rerio
Source: Gene Ontology annotations
Aspect: biological process
Evidence codes: IBA biological aspect of ancestor; IEA electronic annotation

Genes annotated directly (1):
- wwp2 (WW domain containing E3 ubiquitin protein ligase 2): involved in, IBA

Genes annotated directly: involved in, IEA (7):
- kcnj10a (potassium inwardly rectifying channel subfamily J member 10a)
- kcnj10b (potassium inwardly rectifying channel subfamily J member 10b)
- kcnj1a.1 (potassium inwardly rectifying channel subfamily J member 1a, tandem duplicate 1)
- kcnj1a.2 (potassium inwardly rectifying channel subfamily J member 1a, tandem duplicate 2)
- kcnj1a.3 (potassium inwardly rectifying channel subfamily J member 1a, tandem duplicate 3)
- kcnj1a.4 (potassium inwardly rectifying channel subfamily J member 1a, tandem duplicate 4)
- kcnj1a.6 (potassium inwardly rectifying channel subfamily J member 1a, tandem duplicate 6)

Further genes annotated to more specific terms (31):
- abcc9 (ATP binding cassette subfamily C member 9)
- akap6 (A-kinase anchoring protein 6)
- aplnra (apelin receptor a)
- aplnrb (apelin receptor b)
- bcl2l10 (BCL2 like 10)
- cacng1b (calcium voltage-gated channel auxiliary subunit gamma 1b)
- cacng6b (calcium voltage-gated channel auxiliary subunit gamma 6b)
- casq1a (calsequestrin 1a)
- casq1b (calsequestrin 1b)
- desma (desmin a)
- dpp6a (dipeptidyl peptidase like 6a)
- dpp6b (dipeptidyl peptidase like 6b)
- fxyd11 (FXYD domain containing ion transport regulator 11)
- fxyd2 (FXYD domain containing ion transport regulator 2)
- fxyd3 (FXYD domain containing ion transport regulator 3)
- fxyd7 (FXYD domain containing ion transport regulator 7)
- kcnab2b (potassium voltage-gated channel subfamily A regulatory beta subunit 2b)
- kcnip1b (potassium voltage-gated channel interacting protein 1b)
- kcnip2 (potassium voltage-gated channel interacting protein 2)
- kcnip3a (potassium voltage-gated channel interacting protein 3a)
- kcnip4b (potassium voltage-gated channel interacting protein 4b)
- nedd4l (NEDD4 like E3 ubiquitin protein ligase)
- scn4aa (sodium channel, voltage-gated, type IV, alpha, a)
- scn4ab (sodium channel, voltage-gated, type IV, alpha, b)
- selenon (selenoprotein N)
- si:ch211-266g18.10 (si:ch211-266g18.10)
- si:dkey-43k4.5 (si:dkey-43k4.5)
- stac3 (SH3 and cysteine rich domain 3)
- tmem38a (transmembrane protein 38A)
- wnk3 (WNK lysine deficient protein kinase 3)
- wnk4a (WNK lysine deficient protein kinase 4a)

GO term: regulation of monoatomic ion transmembrane transport
Any process that modulates the frequency, rate or extent of the directed movement of ions from one side of a membrane to the other.
Identifier: GO:0034765
Synonyms: regulation of ion membrane transport; regulation of transmembrane ion transport
Parent terms: is a regulation of transmembrane transport; is a regulation of monoatomic ion transport
Regulates: regulates monoatomic ion transmembrane transport
Child terms with annotated genes: positive regulation of monoatomic ion transmembrane transport (9); regulation of monoatomic cation transmembrane transport (31)
